# PET complex

Organism: Canis lupus familiaris
Source: Gene Ontology annotations
Aspect: cellular component
Evidence codes: IBA biological aspect of ancestor; IEA electronic annotation

A protein complex that is composed of at least EXD1, TDRD12 and some PIWI protein. The complex is required for MILI slicing-triggered biogenesis and loading of MIWI2 piRNAs.

Genes annotated directly (3):
- EXD1 (exonuclease 3'-5' domain containing 1): part of, IBA; IEA
- PIWIL2 (piwi like RNA-mediated gene silencing 2): part of, IEA
- TDRD12 (tudor domain containing 12): part of, IBA

Identifier: GO:1990923
Parent terms: is a protein-containing complex
